germ cell neoplasia
Homo sapiens, Harmonizome dataset GWASdb SNP-Phenotype Associations

Link: http://jjwanglab.org/gwasdb/gwasdb2/gwasdb2/go_trait/HP:0100728
Set type: phenotype
Association: gene-phenotype associations by manual GWAS curation
Measurement: genetic association by data aggregation from genome-wide association and other genetic association studies

Genes (20):
- KITLG (KIT ligand)
- DMRT1 (doublesex and mab-3 related transcription factor 1)
- BAK1 (BCL2 antagonist/killer 1)
- CLPTM1L (CLPTM1 like)
- ATF7IP (activating transcription factor 7 interacting protein)
- TERT (telomerase reverse transcriptase)
- LINC00336 (long independently transcribed non-coding RNA 336)
- ITPR3 (inositol 1,4,5-trisphosphate receptor type 3)
- RFWD3 (ring finger and WD repeat domain 3)
- CENPE (centromere protein E)
- MAD1L1 (mitotic arrest deficient 1 like 1)
- MCM3AP (minichromosome maintenance complex component 3 associated protein)
- PPM1E (protein phosphatase, Mg2+/Mn2+ dependent 1E)
- HPGDS (hematopoietic prostaglandin D synthase)
- UCK2 (uridine-cytidine kinase 2)
- PITX1 (paired like homeodomain 1)
- SLC25A44 (solute carrier family 25 member 44)
- PRDM14 (PR/SET domain 14)
- TEX14 (testis expressed 14, intercellular bridge forming factor)
- LIPG (lipase G, endothelial type)
